Set: PMC2742312-1479-7364-3-3-221-S3.PDF-271-CDK8 CDK8
Species: Homo sapiens
Database: Enrichr library Rummagene kinases
Study: PMC2742312
Set type: gene sets mined from supplementary tables of open-access papers
Resource: https://rummagene.com/

Genes (19):
USP12, MTIF3, ALOX5AP, CDK8, BRCA2, FLT1, USPL1, GSX1, UBL3, FLT3, SLC7A1, POMP, HMGB1, GTF3A, KATNAL1, LNX2, B3GLCT, CDX2, HSPH1
